Set: NDL1
Species: Saccharomyces cerevisiae
Database: YeastEnrichr library PPI Hubs BioGRID 2018
Set type: interaction partners of the named gene

Genes (64):
APL3, ASF2, ATG1, ATG23, BBC1, BOS1, CCR4, CDC3, CHM7, CIN5, DHH1, DID2, END3, FAR3, FRT2, GIM4, GIN4, HDA2, KIP1, LGE1, LHS1, LPX2, MET4, MPT5, NAB2,
NDL1, NIP100, NNF2, NOT3, PAC1, PKC1, REA1, RGD1, RNA1, RPG1, RQC2, SEC2, SEN2, SET2, SGO1, SHE9, SKN7, SLF1, SMC5, SMY1, SNX4, SPC105, SPC25, STB6, SWE1,
TLG1, TSC11, ULP1, ULS1, VPS20, VTA1, YAP1801, YAP1802, YAP5, YAP6, YAP7, YLR031W, YPL216W, YTA7
